Organism: Homo sapiens
Source: Harmonizome dataset DisGeNET Gene-Disease Associations
Set type: disease
Association: gene-disease associations curated from genetic association studies
Measurement: genetic association by data aggregation from genome-wide association and other genetic association studies

Genes (249):
BECN1, TP53, COIL, MAGEB2, PDGFRB, HMMR, WT1, ERBB2, NCAM1, RASA1, ABCG2, TAFAZZIN, CD274, CD34, TSC2, PARP1, CTNNB1, PDGFRA, MVD, ADAP2, BCL6, MMP12, TBC1D9, IL13RA2, SS18,
CXCR4, MTOR, EIF4G1, DUSP5, KDM2B, NF1, TRIO, IFI27, RSPO2, PDCD4, CCN5, MEIS1, KANK1, S100A1, SLC5A5, TOP2A, EWSR1, EED, ESR2, DCN, IL1R1, USP9X, PARP2, AURKA, FGF8,
NKD2, MAGEA4, ERBB4, ABCC1, BIRC5, PTPA, GAL, TLE1, CCND1, CRABP2, PIK3CA, NRAS, EXOC3, LATS1, S100B, CNP, SUZ12, WDR48, RRM2, TNC, GEMIN4, CXCL16, STAT1, HIF1A, HGF,
ABCC3, BMP4, RECK, KIT, EYA4, CIB1, HRAS, MAP2K1, CTAG1A, EXOC4, BUB1B, ATRX, MET, SPTBN2, TMED7-TICAM2, BAP1, SMUG1, MCL1, PAX8, G6PD, CDKN2A, EIF4A2, CDK4, PTEN, HDGF,
LGALS1, NKX2-1, MAPK8, DDX5, NRG1, QPCT, ADA, YAP1, BRCA1, SPP1, DNER, DUSP6, TNF, MUC4, DDIT3, ESR1, PLK1, CD44, SULT4A1, RPS6, CTLA4, CTAG1B, CHD4, BCAT1, MDK,
CXCL12, MXI1, RAF1, CSF1R, DUSP1, CUL1, EIF4A1, CXXC5, KDR, DROSHA, FOXR2, ATAD5, FABP7, TOP1, EIF4E, BMP2, PMP22, FGF23, RAC1, OMG, PCNA, SSX2B, DACH1, HMGA1, HAVCR2,
CD46, SST, ACVRL1, CDKN2B, ADM, TAGLN, EFNA3, MSI2, PIK3CD, SYT1, CDKN1B, SLPI, NMS, SOAT1, UHMK1, ITGB8, LAMC2, PSMD9, STAT3, PAK1, TICAM2, HDAC9, EZH2, VEZF1, TGFA,
MMP13, CSF2, IGF1R, PIK3CB, PDGFRL, INSRR, RB1, CXCR6, HTRA1, PRKAR1A, CEACAM5, AHR, MAP2K7, VEGFA, MAPK1, BRCA2, SSX2, EGF, BRAF, CD38, IL13, FN1, NES, ITGB4, TYK2,
MDM2, NOTCH1, TSHZ1, LIMK1, PDGFA, PF4, BCL2, COPRS, BRD4, TMED7, IGFBP6, IRX2, TCL1B, TWIST1, TERT, SOX10, AGO2, SERPINF1, HSF1, SGSM3, MYCN, ABCB1, RNF135, NGFR, HDAC8,
ZNRD2, RASSF1, EGFR, EPHB2, SYN1, DCTN6, AKT1, PIK3CG, SOX9, SH3PXD2A, KPNB1, SMARCB1, SMAD1, TSC1, DMP1, HMGA2, MAPK3, EVI2A, PAX3, CHSY1, FOXM1, EZH1, KRAS, IL4

Gene list: Malignant Peripheral Nerve Sheath Tumor
Neoplasms which arise from nerve sheaths formed by SCHWANN CELLS in the PERIPHERAL NERVOUS SYSTEM or by OLIGODENDROCYTES in the CENTRAL NERVOUS SYSTEM. Malignant peripheral nerve sheath tumors, NEUROFIBROMA, and NEURILEMMOMA are relatively common tumors in this category.. An uncommon, highly aggressive malignant tumor, arising from the peripheral nerves and affecting mostly adults in their third to sixth decades of life. It usually occurs in medium-sized and large nerves of the buttock, thigh, upper arm, or the paraspinal region. It may be associated with neurofibromatosis 1 (NF1). (Experimental Factor Ontology, EFO_0000760)
Link: https://www.disgenet.org/browser/0/1/0/C0751690
